Set: NCI-H2171
Species: Homo sapiens
Database: Harmonizome dataset Klijn et al., Nat. Biotechnol., 2015 Cell Line Gene CNV Profiles
Description: disease: carcinoma; small cell lung cancer (lung primary) (Cell Line Ontology, CLO_0008060)
Set type: cell line
Association: gene-cell line associations by copy number variation of gene across cell lines
Measurement: copy number variation by microarray

High copy number (1636):
LPCAT3, NKAIN3, OR4L1, LINC00937, CLEC4A, TPI1, RPGRIP1, FAM86FP, EED, OR4K13, NANOG, C1RL-AS1, CLEC4E, CLEC4D, CLEC4C, OXA1L, HNRNPC, LINC00641, FOXJ2, SUPT16H, SALL2, NANOGNB, COPS7A, ACSM4, ABHD4,
C1RL, SLC7A7, OR11G2, OR10G3, OR10G2, RPL13P5, GGH, RBP5, OR4E2, CCDC83, MIR200C, SNORD126, LUZP2, MIR4470, CHD8, TTC5, C1S, C1R, NECAP1, DPPA3, TTPA, RPPH1, RAB2B, SLC2A14, POU5F1P3,
FAM90A1, OR4K1, PHB2, DSTNP2, OR4K15, OR4K14, OR4K17, CD163L1, CD163, SCARNA12, CCNB1IP1, PARP2, OR11H6, OR11H4, FAM66C, MIR141, SPSB2, OR4N5, CCDC81, APOBEC1, CLSTN3, YTHDF3, DAD1, TOX4, METTL3,
PICALM, CLEC6A, ZNF705A, HIKESHI, SNORD8, SNORD9, EMG1, C3AR1, OR4K5, OR4K2, OR4N2, PEX5, GAS2, SLC2A3, SVIP, CCDC179, FANCF, GDF3, RBM23, REM2, LRP10, PRMT5-AS1, MMP14, PRMT5, CCDC89,
CREBZF, SYTL2, TMEM126A, TMEM126B, IFFO1, NOP2, PIANP, LOC100127974, GAPDH, SCARNA11, CHD4, CD4, ZNF384, ING4, LPAR5, ACRBP, CDCA3, GNB3, P3H3, USP5, NCAPD2, PTMS, GPR162, CD9, MLF2,
LAG3, SCARNA10, VAMP1, MRPL51, TAPBPL, SLC17A6, PLEKHG6, TNFRSF1A, SCNN1A, DNAJC24, DCDC1, PTPN6, AICDA, MFAP5, VWF, CD27, MIR4707, C14orf93, HAUS4, AJUBA, MRPL52, PSMB5, PSMB11, CDH24, CHD7,
ASPH, ME3, LOC100130298, CLVS1, LOC100130219, RAD52, WNK1, PTHLH, RNASE7, RNASE13, ARHGEF40, RNASE8, TMEM253, ZNF219, RNASE4, LOC100507513, ANG, EDDM3A, OR6S1, RNASE1, PNP, RNASE2, CD27-AS1, RNASE3, LTBR,
SLCO1B1, RNASE12, IMMP1L, RNASE2CP, ERC1, OR5AU1, ELP4, EDDM3B, SLCO1A2, TPPP2, NDRG2, RNASE10, RNASE11, SLC39A2, METTL17, RNASE6, RNASE9, SLCO1B7, RECQL, PYROXD1, GYS2, GOLT1B, IAPP, SPX, MPPED2,
ANO2, ANO3, TRAF6, RAG1, RAG2, PRMT8, LOC100129223, PPFIBP1, KLHL42, MANSC4, MRPS35, REP15, B4GALNT3, LINC00940, GALE, LYPLA2, RPL11, PITHD1, ELOA-AS1, ELOA, HMGCL, DCP1B, LOC100294336, KANSL1-AS1, MDS2,
FBXO3, CD59, CRACR2A, LOC100128816, CCND2, CCDC91, LOC100506578, FAR2, LOC100506606, NINJ2, PAX6, CCDC77, LSAMP, MUC15, LDHB, CACNA2D4, PARP11, PRDM12, EXOSC2, LRTM2, HIPK3, PRPF8, MIR2861, MIR3960, CDK9,
FBXL14, FUBP3, LOC100272217, BMAL2, SH2D3C, CSTF3-DT, DEPDC7, QSER1, PRKD1, C11orf91, TOR2A, NIBAN2, ENG, POMT1, SNORD62A, SNORD62B, STXBP1, DDX31, ADIPOR2, PRRC2B, TCP11L1, MIR3911, LINC00942, CCDC73, EIF3M,
LOC100049716, MIR3689D2, MIR3689D1, MIR3689C, MIR3689B, MIR3689A, MIR3689F, MIR3689E, FPGS, BARHL1, SERPINF2, SERPINF1, CFAP157, WDR81, PTRH1, TTC16, RAPGEF1, RILP, AK1, MIR4672, CCDC34, SCARF1, LIN7C, ANO5, WNT5B,
MIR3649, KDM5A, DRC1, SLC38A9, PCAT1, CDC37L1, SNAR-H, CFAP77, FNBP1, CSTF3, SMYD4, USP20, KCNK3, SLC35F6, LOC100507562, TRIM44, FJX1, UCK1, LOC645949, DPYSL5, AK8, NAIF1, TLCD2, MIR22HG, MIR22,
LINC00294, LRSAM1, DDX4, SLC5A12, SPACA9, TSC1, TTF1, SLC43A2, FLJ31104, IL6ST, PDHX, MIR1343, APIP, TOR1A, C9orf78, OTOF, PRRG4, GTF3C4, MIR587, DHX29, RPL12, SNORA65, ZNF79, PBOV1, WDR43,
ANKRD55, GZMA, SNORD92, SNORD53, GZMK, SLC2A8, ESM1, PDIA6, TNFRSF9, IL31RA, EIF2B4, GTF3C2, SNX17, ZNF513, RALGPS1, FTH1P3, LINC00298, BBOX1, FIBIN, ISL1, SELENOI, AK3, RALGDS, GPR107, GTF3C5,
SPDYA, GFI1B, SLC30A3, CAD, MIR548AW, AGBL5, LOC642366, TOR1B, TRMT61B, TMEM214, PARK7, MIR4429, ACIN1, SLC66A3, PPM1G, MAPRE3, ASS1, ROCK2, ATP6V1C2, GTF3C2-AS1, SILC1, LOC100505774, KHK, APOB, EMILIN1,
OST4, MTREX, CGREF1, PRR30, LGR4, PREB, ABHD1, PLPP1, CDC20B, CENPO, CCNO, NCS1, MCIDAS, RIPK3, MIR449C, MIR449B, MIR449A, GPX8, LOC100506274, MPV17, ATRAID, SLC5A6, CIB4, FAM110C, TCF23,
PCARE, GBGT1, VSNL1, CIMIP5, PLB1, PPP1CB, RAD51AP2, MIR5687, BDNF-AS, FLJ46836, CIMIP2C, DNAJC5G, TRIM54, UCN, RNF138P1, FLJ33534, ALKAL2, ADAM17, SH3YL1, ACP1, RPA1, ATAD2B, MYT1L-AS1, PIP4P1, ADCY3,
ANGPTL2, MBOAT2, OR5AK4P, FUCA1, CELP, LINC00596, TOGARAM2, CBLN3, GEN1, SNTG2, CEL, NOL10, RNF212B, KHNYN, POMC, SOX11, CLIP4, KRTCAP3, NRBP1, IFT172, SMC6, FNDC4, GARNL3, LOC100128908, C14orf119,
E2F6, ADGRF3, NFATC4, LOC727944, UBXN2A, LINC00487, CENPA, LINC00570, SLC7A8, SDR39U1, TIGAR, ASXL2, ARL15, MFSD2B, LOC400940, SLC22A17, BCL2L2, PPP1R3E, PABPN1, BCL2L2-PABPN1, LRATD1, ZFHX2, THTPA, AP1G2, HOMEZ,
TPO, IAH1, YWHAQ, OR5AK2, LOC100505716, NYNRIN, PAX6-AS1, TAF1B, GRHL1, MYH7, LINC01115, MIR581, LINC01249, HADHB, MIR4459, KIF3C, PTRHD1, GCKR, OR5M8, MIR208B, CEBPE, OR5M9, OR5M3, OR5M11, DHRS4,
DHRS4-AS1, TMEM18, OR8U3, KCNS3, DCDC2C, NT5C1B, NRXN3, RAB10, SMCO2, OR5M1, KANSL1, KIDINS220, OR5M10, PUM2, LOC100287592, NT5C1B-RDH14, OR5AR1, OR5AP2, LOC100505736, MIR3918, LDAH, CCAT1, MIR4445, SNX18, TP53I3,
FKBP1B, WDCP, SF3B6, CMPK2, JPH4, DHRS4L1, CACNA1C, OSR1, MIR4757, CMTM5, IL25, MYH6, RDH14, DHRS4L2, CYRIA, EFS, VRTN, MIR4263, MED27, MSGN1, EPHA6, MIR345, HADHA, SLC25A29, MIR208A,
YY1, LOC650157, RNF144A, EML1, CASC8, POU5F1B, ABCD4, FSHB, ARL14EP, PARP8, OR8K3, OR8J1, OR8U9, OR8U8, OR8U1, OR8K1, OR8H1, HSP90AA1, GAREM2, LINC00954, MIR1204, OR9G1, OR9G9, OR9G4, DEGS2,
HSPB3, NTNG2, RSAD2, GRASLND, PFN4, DPPA4, DPPA2, RBKS, PLEKHG3, DHRS2, CMA1, MRPL33, DNAJC27-AS1, LINC01205, TMED8, BABAM2-AS1, MIR342, MIR151B, MORC1, EVL, SYNDIG1L, MORC1-AS1, NUP214, LINC00488, IFT122,
C3orf85, LOC100506675, OR5T3, OR5T2, OR5T1, H1-8, VSX2, MIR4709, NPC2, ISCA2, RHO, SYTL3, DNAJC27, SLC10A1, WDR20, TUBBP5, WDR35, TTC32, LOC151760, MATN3, EFR3B, TGFB3, SETX, KCNA4, OR4M1,
NCOA1, GZMB, DYNC1H1, IFT43, LOC100131373, VIPAS39, LOC100506474, PLXND1, AHSA1, NOXRED1, SAMD15, FLJ31356, GSTZ1, ABI3BP, GDF7, NGDN, SLC4A1AP, LTBP2, ISM2, FAM228A, STXBP6, FAM228B, SUPT7L, OR5D14, LOC100507630,
CTSG, EMB, GZMH, OR5D18, OR5L1, OR5L2, OR5D16, LOC100130476, LOC100506358, ERRFI1, RHOB, TNFAIP3, OR5J2, OR8K5, NECTIN3-AS1, OR8J3, OR8H3, NECTIN3, MOK, WT1, MOCS2, LOC257396, TFG, LINC02914, LAPTM4A,
BABAM2, ITSN2, HHIPL1, NBAS, FAM157B, CAPRIN1, RCN1, FOSL2, DDX1, POMT2, NDUFS4, PERP, WT1-AS, GPN1, SPATA31H1, CCDC121, ZNF512, TMEM63C, TRIM51, LOC100507561, CYP46A1, OR5I1, OR5W2, MYH15, OR5AS1,
OR5F1, OR8I2, OR7E5P, OR10AG1, OR8H2, SENP7, ENO2, ATN1, RNU7-1, LOC642426, OR11H12, DORIP1, BATF, ITGA2, C12orf57, LOC100506317, AREL1, PRR5L, YLPM1, SNORD114-31, SNORD114-30, SNORD114-20, SNORD114-1, SNORD114-6, SNORD114-5,
SNORD114-4, SNORD114-14, SNORD114-22, SNORD114-23, SNORD114-21, SNORD114-26, SNORD114-27, SNORD114-24, SNORD114-25, SNORD114-28, SNORD114-29, SNORD113-8, SNORD113-9, SNORD113-4, SNORD113-5, SNORD113-6, SNORD113-7, MEG8, SNORD114-8, SNORD114-9, SNORD114-3, SNORD114-2, SNORD114-7, SNORD114-19, SNORD114-18,
SNORD114-13, SNORD114-12, SNORD114-11, SNORD114-10, SNORD114-17, SNORD114-16, SNORD114-15, OR5K4, SNORD113-1, SNORD113-3, SNORD113-2, MIR370, ZDHHC22, RPL10L, PELO, KLHL28, MON1B, MIR1260A, NGB, NAT10, EXOC5, ABTB2, ALKBH1, SLIRP, ITGA1,
ZNF839, UNC79, IMPG2, SNW1, PROX2, CINP, CIP2A, AP5M1, TEP1, ARB2BP, PCNP, TRMT10C, JDP2, TOMM70, SYCE1L, NIT2, LRRC23, FST, ZBTB20-AS2, DZIP3, PPP2R5C, OR5K3, ADCY4, MEG9, FCF1,
DTNB, LMO2, MIR4796, GPATCH2L, OR5H2, SDC1, CAT, TECPR2, GUCA1C, SNORD127, FANCM, PRPF39, FKBP3, MIS18BP1, LOC339874, NUDT16L2P, CMSS1, DMRT3, LOC100287852, CRYBG3, SERPINA10, KIAA1549L, CIPC, ADGRG7, OTX2,
LIN52, ZPLD1, MIR548AB, ZC3H14, OTX2-AS1, SLIRP-OT1, HHLA2, DCAF5, FILIP1L, MIR3921, SERPINA6, DLST, IFT57, PTPN21, LINC00239, TOGARAM1, DMRT1, COL8A1, SPATA7, MIDEAS, KANK1, ARL6, KCNK10, IRF2BPL, MIR4309,
NEK11, HISLA, ANKRD9, GSKIP, ELF5, OTUB2, NAA30, CPNE4, CCDC197, NUDT16, CD47, TDP1, RIOX2, NOVA1, PNMA1, LINC01550, GABRR3, CBLB, RETNLB, SPTLC2, TMEM260, DDX24, EXD2, DCBLD2, SLC39A9,
ST3GAL6, TMEM45A, COL6A6, LINC00973, ZBTB11, RPS6KL1, ST3GAL6-AS1, LINC00879, MIR3973, OR5H6, AK7, RNU6-26P, OR5K1, OR5K2, LNP1, BBX, DCAF4, DMRT2, ZC2HC1C, ALDH6A1, ACYP1, MLH3, LDLRAD3, CDC50CP, PELI2,
BBOF1, MYC, LINC01220, COQ6, TBC1D23, MRPL3, PAPOLA, ALCAM, SNORA58, ERH, RCOR1, DOCK8, EFCAB11, GALNT16, TMCC1, GALC, LINC00882, RAD51B, ZBTB11-AS1, RPL24, GPR15, GPR65, LOC100507277, PPP4R4, MIR4307,
PAPLN, ENTPD5, PGF, MIR4505, IFI27L1, LSAMP-AS1, COX8C, NEK9, DUBR, KIAA0586, FAM161B, CLDND1, EML5, EHF, VRK1, LOC728755, MIR5704, TRAT1, PDCL3P4, EIF2B2, GOLGA5, COL6A5, CCDC54, PIK3R4, SERPINA11,
CEP97, BOC, LINC00871, SPICE1, OR5AC2, IFI27, ZFYVE1, IFI27L2, SIDT1, MDGA2, NUMB, CFAP44, CPOX, NXPE3, DNAL1, CD96, ACOT4, CFAP44-AS1, ZNF410, OR5H1, FOXM1, OR5H14, RHNO1, ITFG2, FKBP4,
NRIP2, ACOT6, SMARCA2, RFX3, PSEN1, RBM25, CACNA1C-IT3, CCDC198, FNTB, MAPK1IP1L, BTLA, SLC35A5, ATG3, VLDLR, TTC8, TMCC1-DT, LOC100506476, CCDC80, ACOT2, ACOT1, MIR4706, PSMC1, APEX1, OSGEP, CCDC88C,
KLHL33, ZDHHC23, HEATR4, KCNK13, CCDC191, FSCB, USF3, PCNX4, LOC283440, KCNV2, TULP3, LOC100507424, NRDE2, ZBED2, LINC00636, MACROD2, SOCS4, NFKBIZ, LINC00635, PUM3, RIOX1, MIR4446, ATP2C1, FOXN3-AS2, OR5H15,
ASTE1, PROS1, CACNA1C-AS4, PPP2R5E, RTN1, ADAM21P1, DHRS7, FOXG1, PAMR1, LINC01551, TIMM9, VLDLR-AS1, ATG14, LRFN5, SLC1A2, LINC00645, CD200R1, COMMD9, FBXO34, STK38L, NSUN3, PLCXD2, PTGR2, GTPBP8, FGF6,
DOCK8-AS1, SYNE2, STON2, DSERG1, NAA50, DNMT3A, FGF23, GRAMD1C, RCL1, MIR548H1, COX16, CNTNAP5, ARL13B, STX19, SYNJ2BP-COX16, SIX1, SEL1L, DHFR2, CD44, RN7SL1, SYNJ2BP, LOC100506700, MIR101-2, SEPTIN4, RPS29,
RAD51AP1, RNF43, FERRY3, LINC00226, HSF5, MTMR4, QTRT2, HCN1, SNORD56B, EIF2S1, DACT1, LOC145474, LINC01148, ZNG1A, LOC100130811, WASHC1, DDX11L5, FAM138C, MIR1302-9, FOXD4, PLEK2, GPR68, FRMD6-AS2, RMP64, TDRD9,
PHLDB2, ATP5MJ, TTLL5, LOC100506498, TBPL2, LRRC9, MTHFD1, DRD3, NPAS3, FLRT2, ESR2, GPHB5, FLJ33581, LOC100134256, ZNF80, CCDC196, DLGAP5, ATP6V1A, HEATR5A, G2E3, PPP1R13B, PPP1R13B-DT, CALM1, SIX6, ZFYVE21,
SUPT4H1, MIR548Y, LOC100507144, MIR625, CD200R1L, GAP43, LINC03033, MACROD2-AS1, SLC25A25, MIR567, TEX14, CDC50B, TEX21P, TC2N, TRH, GARIN2, GCSAM, C3orf52, GPHN, CUEDC1, TOMM20L, MAP4K5, PPM1A, LOC152225, NEMF,
LOC100129297, RD3L, AKAP5, POLE2, LINC00648, SEC23B, WDHD1, MRPS23, GTF2A1, SAMD4A, FRMD6-AS1, MNAT1, FRMD6, XRCC3, ADAM20, KLHDC2, COL6A4P2, CD200, KLHDC1, DGLUCY, SLC1A1, SGPP1, PALS1, TSHR, TSPOAP1-AS1,
LOC100506321, MAX, LRR1, DYNLL2, LOC283588, ZBTB25, SLC9C1, ZBTB1, KTN1-AS1, GCH1, MIR4308, ADAM21, TMPRSS7, RN7SL2, PLPP6, ADAM20P1, SCFD1, KLC1, FAM86HP, CACNA1C-AS1, VEZF1, SRSF1, ATP6V1D, ARID4A, PSMA3,
PSMA3-AS1, PTGER2, MED6, TRIM9, SMIM26, SIX4, LOC100653084, GLIS3, PPP1R36, ARF6, LINC00642, LOC100506731, LGALS3, DNAAF2, MGAT2, ZFYVE26, RPL36AL, HSPA2, SPATA6L, SNORA79, LOC100506718, PTGDR, KTN1, CACNA1B, PDCD1LG2,
LINC00221, HIF1A, PLEKHH1, WDR89, HIF1A-AS2, TIGIT, RDH11, RDH12, EZR, DDHD1, PIGH, VTI1B, L3HYPDH, GPR135, LOC100506446, TRAPPC12, TRMT5, SLC38A6, ARG2, STRN3, RPL13AP3, RHOJ, LINC00520, TMX1, INSL6,
ATL1, LOC100422737, KCNH5, LOC100133862, MIR624, COCH, TRMT61A, RALGAPA2, LOC100506071, SNAPC1, ZBTB20-AS1, PNN, ZBTB20, INSL4, FUT8, CKB, LOC100288778, FAM138D, COA8, ARHGAP5, RPS6KA5, DSTN, NUBPL, HECTD1, PYGL,
SNORA11B, CDKL1, C14orf39, JAK2, BAG5, GLIS3-AS1, LOC100270804, LINC00652, MIR142, MIR4736, ARHGAP5-AS1, JKAMP, DTD1, IQSEC3, CDKN3, TMEM229B, RLN1, TSPOAP1, PLGRKT, ARFGEF3, SLC35F4, AP4S1, ABHD10, EGLN3, TRAPPC6B,
ACTR10, DTD2, GMFB, CNIH1, DAAM1, FERMT2, KIF16B, DZANK1, OR4D2, MIR5694, RBBP9, ABHD12B, KIZ, TXNDC16, FBXO33, SLC6A12, CATSPERB, RLN2, POLR3F, SLC6A13, MIR3192, MARK3, SCP2D1, CD274, SCP2D1-AS1,
PPP4R3A, CCDC175, MPO, TAGLN3, SERTAD4BP, UQCRFS1, GEMIN2, GPR33, MIR5586, ERO1A, FAM182B, MIA2, POTEG, LOC100288846, DMAC2L, LINC00640, L2HGDH, PLCB4, MIR4504, LOC100653245, CEP128, GNG2, MIR568, LOC100506217, TGM6,
PSMC6, SOS2, AKAP6, PCSK2, GNPNAT1, CGRRF1, OR4D1, LOC574538, STYX, GUSBP1, SAV1, SEC23A, MSX2P1, GPR137C, PCNX1, PMCHL1, PRND, VCPKMT, SLC25A21, SSTR1, TRAF3, ERMP1, LINC00851, CPSF3, NIN,
PAX9, PRNT, ARMH4, BFSP1, RIC1, LAMP5, SPTSSA, PANK2, ATG2B, SFTA3, SNRPB, CSNK2A1, MBIP, SNORD119, LINC00658, PSMF1, MIR103B2, MIR103A2, TMEM74B, TBC1D20, NKX2-2, LINC00906, LOC100289473, FOXA1, SLC25A21-AS1,
RIN2, DIO2, BTBD3, LOC100287166, NAA20, RSPO4, PCED1A, VPS16, PTPRA, RAD51C, ZCCHC3, MIPOL1, NRSN2-AS1, DIO2-AS1, LOC100505835, RNF24, SOX12, SYT16, CRNKL1, C20orf202, ZNF337, NKX2-8, LINC00639, TTC6, PTCSC3,
TRMT6, NRSN2, MYT1L, NKX2-1, LINC01588, SIRPG, SLC52A3, NKX2-1-AS1, TCF15, C20orf96, NOP56, RBCK1, TMEM239, CLEC14A, ANGPT4, PRNP, ZNF343, TRIB3, RALBP1, IDH3B, SNORD86, SNORD57, SNORA51, SNORD110, SNORD56,
EAPP, INSM1, RNU1-27P, FAM110A, MCM8, C20orf141, CPXM1, LINC00687, GNRH2, RALGAPA1, GPCPD1, TENM4, SNX6, CHGB, BRMS1L, MIR4503, PPM1E, NSFP1, ARL17B, LRRC37A, CFAP61, TRIM37, RAD21L1, JAG1, MIR1292,
LINC01599, RNU1-28P, SIRPB1, LSP1P3, POTEM, LOC100653149, DUXAP9, OR11H2, MRPS26, LOC100506499, SHLD1, XRN2, EBF4, LRRN4, RGS6, SNPH, SKA2, MDGA1, NKX2-4, CRLS1, FERMT1, PLCB1, MIR454, MIR301A, TMC2,
PRR11, SRP54, SIRPB2, FLRT3, SRP54-AS1, PAK5, MIR708, CDK5RAP1, SNTA1, PRORP, SIRPD, INSM2, OXT, LINC01432, SMG8, DEFB132, IGBP1P1, NSFL1C, FAM177A1, BAZ1A, MIR5579, PPP2R3C, LOC284788, NDUFAF5, CFL2,
GDPD1, BMP2, RNU105B, PSMA6, ALLC, SDCBP2, SEL1L2, MIR663AHG, MIR663A, IFTAP, FAM182A, LOC100134868, SLX4IP, FKBP1A-SDCBP2, ISM1, CDH12, GAB2, NCOR1P1, SDCBP2-AS1, ESF1, LOC100505515, ZNF35, KIAA1143, KIF15, ZNF501,
ZNF502, CBFA2T2, ISM1-AS1, SPTLC3, HAO1, ZNF197, OTOR, TASP1, LOC149950, USP35, DEFB129, SNAP25, TMX4, TMEM42, MIR564, LOC339593, ZNF660, SNRPB2, SNAP25-AS1, MBD4, FKBP1A, TGM3, COMMD7, GHRH, RPN2,
DEFB126, FABP5P3, DEFB128, PPBPP2, CXCL3, CXCL5, DEFB127, MKKS, KCTD21, FCN2, ATRN, PPP4R1, LINC01003, NFKBIA, NECAB3, C20orf144, PPBP, NARS2, ADCK1, PF4, CXCL1, HCK, KCTD21-AS1, PF4V1, MROH8,
ANKEF1, CXCL6, E2F1, ACTL10, TP53, RPL29P2, EFNB3, ASAP2, RBM12, DNAH2, NFS1
